αvβ1 integrin-IN-1
Homo sapiens, Probes & Drugs

Targets (7):
- ITGA8 (integrin subunit alpha 8): cellular pActivity 5.23
- ITGB6 (integrin subunit beta 6): cellular pActivity 6.5
- ITGB1 (integrin subunit beta 1): cellular pActivity 8.6
- ITGA4 (integrin subunit alpha 4): biochemical pActivity 9.1; cellular pActivity 7.46
- ITGB8 (integrin subunit beta 8): cellular pActivity 5.76
- ITGAV (integrin subunit alpha V): cellular pActivity 8.6
- ITGA5 (integrin subunit alpha 5): cellular pActivity 6.0
